# mitochondrial transcription

Organism: Candida albicans SC5314
Source: Gene Ontology annotations
Aspect: biological process
Evidence codes: IBA biological aspect of ancestor; IMP mutant phenotype

The synthesis of RNA from a mitochondrial DNA template, usually by a specific mitochondrial RNA polymerase.

Genes annotated directly (4):
- SUV3 (ATP-dependent RNA helicase): acts upstream of or within, IMP PMID:34229573
- MSU1 (Msu1p): acts upstream of or within, IMP PMID:34229573
- CAALFM_C702160WA (uncharacterized protein): involved in, IBA
- RPO41 (DNA-directed RNA polymerase): involved in, IBA

Further genes annotated to more specific terms (1):
- CAALFM_C202120WA (RNA polymerase specificity factor)

Identifier: GO:0006390
Synonyms: transcription from mitochondrial promoter
Parent terms: is a mitochondrial RNA metabolic process; is a DNA-templated transcription; part of mitochondrial gene expression
Child terms with annotated genes: transcription initiation at mitochondrial promoter (2)
